Organism: Schizosaccharomyces pombe
Source: Gene Ontology annotations
Aspect: biological process
Evidence codes: IEA electronic annotation

Genes annotated directly (2):
- tif51 (translation elongation factor eIF5A): involved in, IEA
- tif512 (translation elongation and termination factor eIF5A): involved in, IEA

GO term: positive regulation of translational elongation
Any process that activates or increases the frequency, rate or extent of translational elongation.
Identifier: GO:0045901
Synonyms: up regulation of translational elongation; up-regulation of translational elongation; upregulation of translational elongation
Parent terms: is a regulation of translational elongation; is a positive regulation of translation
Regulates: positively regulates translational elongation
